GO term: regulation of glucose metabolic process
Species: Macaca mulatta
Database: Gene Ontology annotations
Description: Any process that modulates the rate, frequency or extent of glucose metabolism. Glucose metabolic processes are the chemical reactions and pathways involving glucose, the aldohexose gluco-hexose.
Identifier: GO:0010906
Synonyms: regulation of glucose metabolism
Parent terms: is a regulation of carbohydrate metabolic process; is a regulation of small molecule metabolic process
Regulates: regulates glucose metabolic process
Child terms with annotated genes: regulation of gluconeogenesis (34); positive regulation of glucose metabolic process (29)
Aspect: biological process
Evidence codes: IBA biological aspect of ancestor; IEA electronic annotation; ISS sequence or structural similarity

Genes annotated directly (3):
- A0A5F7ZRZ2: involved in, IBA
- ADIPOQ (adiponectin, C1Q and collagen domain containing): involved in, IEA; ISS
- BCKDK (branched chain keto acid dehydrogenase kinase): involved in, IBA

Genes annotated directly: involved in, IEA (9):
ACACB ADIPOR1 FOXK1 FOXK2 GNB3 INSR NCOA2 RORA SIRT1

Genes annotated directly: involved in, IBA; IEA (4):
PDK4, PDK2, PDK1, PDK3

Further genes annotated to more specific terms (43):
ACADM, AKT1, AKT2, ARPP19, C1QTNF12, C1QTNF3, CREB1, CRY1, CTDSPL2, DDB1, DGKQ, DYRK2, EP300, EPM2AIP1, FBP1, FOXO1, GCG, GCK, IGF1, INS, IRS1, IRS2, KAT2A, MTCL2, NNMT,
NR0B1, OGT, PGP, PHKA1, PPARGC1A, PPP1CA, PRKACA, PRKAG1, PRKAG2, PRKAG3, PTH, SIK1, SIRT6, SIRT7, SLC45A3, TCF7L2, USP7, ZNF692
